RNA polymerase I transcription regulator complex
Candida albicans SC5314, Gene Ontology annotations

A transcription factor complex that acts at a regulatory region of a gene transcribed by RNA polymerase I.

Identifier: GO:0000120
Parent terms: is a transcription regulator complex; is a nuclear protein-containing complex; part of nucleolus
Child terms with annotated genes: RNA polymerase I upstream activating factor complex (2); RNA polymerase I core factor complex (3)
Aspect: cellular component
Evidence codes: IEA electronic annotation

Genes annotated directly (2):
- CAALFM_C202630WA (uncharacterized protein): part of, IEA
- TBP1 (TATA-binding protein): part of, IEA

Further genes annotated to more specific terms (4):
CAALFM_C701400CA, CAALFM_C406090CA, CAALFM_CR04310CA, RRN11
